abnormal chromosome pairing during meiosis
Mus musculus (genes given as human orthologs), Harmonizome dataset MPO Gene-Phenotype Associations

an anomaly in the highly specific side-by-side association of homologous chromosomes during first prophase of meiosis (Mammalian Phenotype Ontology, MP_0009451)

Link: http://www.informatics.jax.org/searches/Phat.cgi?id=MP:0009451
Set type: phenotype
Association: gene-phenotype associations from phenotyping studies of knockout mice
Measurement: association by various assays depending on phenotype

Genes (8):
- HFM1 (helicase for meiosis 1)
- SYCE3 (synaptonemal complex central element protein 3)
- HSF1 (heat shock transcription factor 1)
- TRIP13 (thyroid hormone receptor interactor 13)
- MEI4 (meiotic double-stranded break formation protein 4)
- ZC3HC1 (zinc finger C3HC-type containing 1)
- HORMAD1 (HORMA domain containing 1)
- PRDM9 (PR/SET domain 9)
